Phenotype: Vaginal stricture
Species: Homo sapiens
Database: Human Phenotype Ontology gene annotations
Description: A narrowing of the vagina owing to scar formation.
Identifier: HP:0025416
Parent terms: is a Abnormal vagina morphology

Genes with this phenotype in their diseases (1):
- COL7A1 (collagen type VII alpha 1 chain): Recessive dystrophic epidermolysis bullosa inversa (ORPHA:79409, occasional)
